# GOMF_LAMININ_1_BINDING

Organism: Mus musculus
Source: MSigDB 2026.2.Mm, GO molecular function

laminin-1 binding

Members (6):
Dag1, Nid1, Pxdn, Shh, Slit2, Thbs4

Exact source: GO:0043237
